Organism: Mus musculus
Source: miEAA, miRTarBase mature

microRNAs (4):
mmu-miR-9-5p mmu-miR-3061-3p mmu-miR-338-3p mmu-miR-546

microRNA set: Zfp282
